# positive regulation of cytoplasmic mRNA processing body assembly

Organism: Bos taurus
Source: Gene Ontology annotations
Aspect: biological process
Evidence codes: IEA electronic annotation

Any process that increases the rate, frequency, or extent of the aggregation, arrangement and bonding together of proteins and RNA molecules to form a cytoplasmic mRNA processing body.

Genes annotated directly: involved in, IEA (5):
CNOT1, CNOT2, CNOT6L, PAN2, PAN3

Identifier: GO:0010606
Parent terms: is a regulation of cytoplasmic mRNA processing body assembly; is a positive regulation of organelle assembly
Regulates: positively regulates P-body assembly
